Organism: Homo sapiens
Source: Alliance of Genome Resources disease annotations
Evidence codes: IAGP association of genotype and phenotype

Associated genes (1):
- CST6 (cystatin E/M): implicated, IAGP

Disease: ectodermal dysplasia 15
An ectodermal dysplasia characterized by onset in early childhood of hypotrichosis and absence of sweating except with extreme exercise that has material basis in homozygous or compound heterozygous mutation in the CST6 gene on chromosome 11q13.1.
Identifier: DOID:0111651
Synonyms: ECTD15; Ectodermal Dysplasia 15, Hypohidrotic/Hair Type
Parent terms: is a autosomal recessive disease; is a hypohidrotic ectodermal dysplasia
